Organism: Homo sapiens
Source: DisGeNET, all sources
Class: Disease or Syndrome

Score below 0.1, mostly text-mined (6):
GUCA1A GUCY2D PITPNM3 DLG4 PTK2B GUCA2A

Disease: RETINAL CONE DYSTROPHY 1
UMLS: C1867326
